Organism: Mus musculus
Source: Alliance of Genome Resources curated wild-type expression (part 2 of 2)
Aspect: anatomical structure
Further genes annotated only to more specific terms: 655

Genes expressed here, continued:
- Tcn2: (TS23, RNA in situ)
- Stc2: (TS23, RNA in situ)
- Uqcrc1: (TS28, RNA in situ)
- Klf15: (TS23, RNA in situ)
- Zfp612: (TS23, RNA in situ)
- Rnf180: (TS23, RNA in situ)
- Hic2: (TS23, RNA in situ)
- Papss2: (TS23, RNA in situ)
- Elf3: (TS23, RNA in situ)
- Zranb1: (TS23, RNA in situ)
- Baz1b: (TS23, RNA in situ)
- Kdm4c: (TS23, RNA in situ)
- Cnot2: (TS23, RNA in situ)
- Ikzf3: (TS23, RNA in situ)
- Cpb2: (TS23, RNA in situ)
- Aff4 (AF4/FMR2 family, member 4): (TS23, RNA in situ)
- Cops4: (TS23, RNA in situ)
- Porcn: (TS23, RNA in situ)
- Trim13: (TS23, RNA in situ)
- Zfp445: (TS23, RNA in situ)
- Klhl9 (kelch-like 9): (TS23, RNA in situ)
- Zfp263: (TS23, RNA in situ)
- Zfp521: (TS23, RNA in situ)
- Rfc1: (TS23, RNA in situ)
- Zbtb24: (TS23, RNA in situ)
- Atf5 (activating transcription factor 5): (TS23, RNA in situ)
- Timm9: (TS23, RNA in situ)
- Zfp397: (TS23, RNA in situ)
- Foxn4: (TS23, RNA in situ)
- Rnf26: (TS23, RNA in situ)
- Zc3h6: (TS23, RNA in situ)
- Ferd3l: (TS23, RNA in situ)
- Gtf2h4: (TS23, RNA in situ)
- Rnf185: (TS23, RNA in situ)
- Hopx: (TS23, RNA in situ)
- Klf6: (TS23, RNA in situ)
- Zbtb18: (TS23, RNA in situ)
- Snf8: (TS23, RNA in situ)
- Ing3: (TS23, RNA in situ)
- Pex5: (TS23, RNA in situ)
- Pter (phosphotriesterase related): (TS23, RNA in situ)
- Zfp326: (TS23, RNA in situ)
- Gpc3: (TS23, RNA in situ)
- Brd4: (TS23, RNA in situ)
- Nr4a2: (TS23, RNA in situ)
- Gpr176: (TS23, RNA in situ)
- Mxd1: (TS23, RNA in situ)
- Mbtps1: (TS23, RNA in situ)
- Klf3 (Kruppel-like transcription factor 3 (basic)): (TS23, RNA in situ)
- Zfp386 (zinc finger protein 386 (Kruppel-like)): (TS23, RNA in situ)
- Birc3 (baculoviral IAP repeat-containing 3): (TS23, RNA in situ)
- Zfp653: (TS23, RNA in situ)
- Ccl5: (TS23, RNA in situ)
- Myb: (TS23, RNA in situ)
- Nr3c2: (TS23, RNA in situ)
- Trak2: (TS23, RNA in situ)
- Mixl1: (TS23, RNA in situ)
- Slc60a2a: (TS23, RNA in situ)
- Gsx1 (GS homeobox 1): (TS23, RNA in situ)
- Mapkapk3: (TS23, RNA in situ)
- Chrm3: (TS23, RNA in situ)
- Tcf23: (TS23, RNA in situ)
- Bud31: (TS23, RNA in situ)
- Hmg20b (high mobility group 20B): (TS23, RNA in situ)
- Rnf41 (ring finger protein 41): (TS23, RNA in situ)
- Zfp422: (TS23, RNA in situ)
- Anpep: (TS23, RNA in situ); (TS28, RNA in situ)
- Eed: (TS23, RNA in situ)
- Zfp384: (TS23, RNA in situ)
- Onecut3: (TS23, RNA in situ)
- Pcgf1: (TS23, RNA in situ)
- Tcf4: (TS23, RNA in situ)
- Rela: (TS23, RNA in situ)
- Trim39 (tripartite motif-containing 39): (TS23, RNA in situ)
- Birc6 (baculoviral IAP repeat-containing 6): (TS23, RNA in situ)
- D17H6S56E-5: (TS23, RNA in situ)
- Slc3a1: (TS23, RNA in situ)
- Zyx: (TS23, RNA in situ)
- Edaradd: (TS23, RNA in situ)
- Cldn5: (TS23, RNA in situ)
- Slc7a13: (TS28, RNA in situ); (TS26, RNA in situ)
- Usf2: (TS23, RNA in situ)
- Elavl1: (TS23, RNA in situ)
- Elf4: (TS23, RNA in situ)
- Rnf138: (TS23, RNA in situ)
- Tsc22d4: (TS23, RNA in situ)
- Per1: (TS23, RNA in situ)
- 4930529C04Rik: (TS23, RNA in situ)
- Taf4b: (TS23, RNA in situ)
- Deaf1: (TS23, RNA in situ)
- Foxj1: (TS23, RNA in situ)
- Pogz: (TS23, RNA in situ)
- Tmt1b: (TS23, RNA in situ)
- Nrf1: (TS23, RNA in situ)
- Spp2: (TS23, RNA in situ)
- Ppp2r1b: (TS23, RNA in situ)
- Birc2: (TS23, RNA in situ)
- Daxx: (TS23, RNA in situ)
- Bdh2: (TS23, RNA in situ)
- Brpf1: (TS23, RNA in situ)
- Rnf4: (TS23, RNA in situ)
- Rnf149: (TS23, RNA in situ)
- Ercc6: (TS23, RNA in situ)
- Etv4: (TS23, RNA in situ)
- Hmga2: (TS23, RNA in situ)
- Ncoa3: (TS23, RNA in situ)
- Kdm5d (lysine demethylase 5D): (TS23, RNA in situ)
- Ovol2: (TS23, RNA in situ)
- Slc23a1: (TS23, RNA in situ)
- Taf11: (TS23, RNA in situ)
- Isl2: (TS23, RNA in situ)
- Gtf3a (general transcription factor III A): (TS23, RNA in situ)
- Ntf5 (neurotrophin 5): (TS23, RNA in situ)
- Foxn3: (TS23, RNA in situ)
- Crebbp: (TS23, RNA in situ)
- Fhl2: (TS23, RNA in situ)
- Phtf1: (TS23, RNA in situ)
- Ogfrl1: (TS23, RNA in situ)
- Zfp825: (TS23, RNA in situ)
- Rfx1: (TS23, RNA in situ)
- Zfp275: (TS23, RNA in situ)
- Kdm5c: (TS23, RNA in situ)
- Plagl2: (TS23, RNA in situ)
- Rnf11 (ring finger protein 11): (TS23, RNA in situ)
- Pdgfa: (TS23, RNA in situ)
- Brd7 (bromodomain containing 7): (TS23, RNA in situ)
- Zfp472: (TS23, RNA in situ)
- Sox18: (TS23, RNA in situ)
- Thap4 (THAP domain containing 4): (TS23, RNA in situ)
- Nat8f1 (N-acetyltransferase 8 (GCN5-related) family member 1): (TS23, RNA in situ)
- Glmn: (TS23, RNA in situ)
- Olig3: (TS23, RNA in situ)
- Tcf7l1: (TS23, RNA in situ)
- Satb2: (TS23, RNA in situ)
- Tspo: (TS23, RNA in situ)
- Birc5: (TS23, RNA in situ)
- Zcchc14: (TS23, RNA in situ)
- Thbs1: (TS23, RNA in situ)
- Klf7: (TS23, RNA in situ)
- Zfp661: (TS23, RNA in situ)
- Cux2: (TS23, RNA in situ)
- Cux1: (TS23, RNA in situ)
- Brd9: (TS23, RNA in situ)
- Alx1: (TS23, RNA in situ)
- Capn15: (TS23, RNA in situ)
- Rbbp5: (TS23, RNA in situ)
- Bclaf1: (TS23, RNA in situ)
- Med14: (TS23, RNA in situ)
- Map3k13: (TS23, RNA in situ)
- Tbx19: (TS23, RNA in situ)
- Arcn1: (TS23, RNA in situ)
- Zfp777: (TS23, RNA in situ)
- Zkscan6: (TS23, RNA in situ)
- Pou3f1: (TS23, RNA in situ)
- Ing1: (TS23, RNA in situ)
- Mef2b: (TS23, RNA in situ)
- Sh3rf1: (TS23, RNA in situ)
- Foxi1: (TS23, RNA in situ)
- Slc18a1: (TS23, RNA in situ)
- Sox13: (TS23, RNA in situ)
- Zfp12: (TS23, RNA in situ)
- Ubox5: (TS23, RNA in situ)
- Naip6: (TS23, RNA in situ)
- Foxj2: (TS23, RNA in situ)
- H2-D1: (TS23, RNA in situ)
- Mga: (TS23, RNA in situ)
- Zik1: (TS23, RNA in situ)
- Rax: (TS23, RNA in situ)
- Dpf1: (TS23, RNA in situ)
- Sel1l (sel-1 suppressor of lin-12-like (C. elegans)): (TS23, RNA in situ)
- Irx3: (TS23, RNA in situ)
- Nr6a1: (TS23, RNA in situ)
- Rara: (TS23, RNA in situ)
- Foxi2: (TS23, RNA in situ)
- Gsc: (TS23, RNA in situ)
- Mrpl24: (TS23, RNA in situ)
- Tfap2b: (TS23, RNA in situ)
- Plag1 (pleiomorphic adenoma gene 1): (TS23, RNA in situ)
- Fbxo11: (TS23, RNA in situ)
- Trim24 (tripartite motif-containing 24): (TS23, RNA in situ)
- Mybl1: (TS23, RNA in situ)
- Zfp780b: (TS23, RNA in situ)
- Sephs2: (TS23, RNA in situ)
- Zic4 (zinc finger protein of the cerebellum 4): (TS23, RNA in situ)
- Zfp282: (TS23, RNA in situ)
- Baz1a: (TS23, RNA in situ)
- Klf11: (TS23, RNA in situ)
- Tfap2a (transcription factor AP-2, alpha): (TS23, RNA in situ)
- Zfp592: (TS23, RNA in situ)
- Prdx5: (TS23, RNA in situ)
- Cideb: (TS23, RNA in situ)
- Etv6: (TS23, RNA in situ)
- Hpn: (TS23, RNA in situ)
- Nfya: (TS23, RNA in situ)
- Rock2: (TS23, RNA in situ)
- Zmynd8: (TS23, RNA in situ)
- Ift54: (TS23, RNA in situ)
- Kctd5: (TS23, RNA in situ)
- Mxi1: (TS23, RNA in situ)
- Zfp324: (TS23, RNA in situ)
- Tigd5: (TS23, RNA in situ)
- Irf3: (TS23, RNA in situ)
- Tes: (TS23, RNA in situ)
- Baz2a: (TS23, RNA in situ)
- Wt1: (TS23, RNA in situ)
- Zmat5 (zinc finger, matrin type 5): (TS23, RNA in situ)
- Sox6 (SRY (sex determining region Y)-box 6): (TS23, RNA in situ)
- Pias3: (TS23, RNA in situ)
- Ca2: (TS23, RNA in situ)
- Nsmaf: (TS23, RNA in situ)
- Nfe2l1: (TS23, RNA in situ)
- Maf: (TS23, RNA in situ)
- Pfkp: (TS23, RNA in situ)
- Akna: (TS23, RNA in situ)
- Zfr: (TS23, RNA in situ)
- Sox7: (TS23, RNA in situ)
- Six5: (TS23, RNA in situ)
- Sf3a2: (TS23, RNA in situ)
- Pias1 (protein inhibitor of activated STAT 1): (TS23, RNA in situ)
- Ascl1: (TS23, RNA in situ)
- Tead4: (TS23, RNA in situ)
- Dlat: (TS23, RNA in situ)
- Tab1: (TS23, RNA in situ)
- Tgif2: (TS23, RNA in situ)
- Traf2: (TS23, RNA in situ)
- Mta1: (TS23, RNA in situ)
- Nr1h2: (TS23, RNA in situ)
- Cebpa: (TS23, RNA in situ)
- Tbx1: (TS23, RNA in situ)
- Tcf12: (TS23, RNA in situ)
- Tbx15 (T-box 15): (TS23, RNA in situ)
- Limd1: (TS23, RNA in situ)
- Gpsm3: (TS23, RNA in situ)
- Clic6: (TS23, RNA in situ)
- Usf1: (TS23, RNA in situ)
- Vps26b: (TS23, RNA in situ)
- Morf4l2: (TS23, RNA in situ)
- Hmgxb3: (TS23, RNA in situ)
- Eral1: (TS23, RNA in situ)
- Nfatc3: (TS23, RNA in situ)
- Zbtb38: (TS23, RNA in situ)
- Thrap3: (TS23, RNA in situ)
- Ubtf: (TS23, RNA in situ)
- Lrp2 (low density lipoprotein receptor-related protein 2): (TS23, RNA in situ); (TS26, RNA in situ)
- Zfp354b: (TS23, RNA in situ)
- Cyba: (TS23, RNA in situ)
- Hnf1a: (TS23, RNA in situ)
- Cirsr: (TS23, RNA in situ)
- Ndrg1: (TS23, RNA in situ)
- Tomm6: (TS23, RNA in situ)
- Nfyc: (TS23, RNA in situ)
- Gtf2h2: (TS23, RNA in situ)
- Tnfaip3: (TS23, RNA in situ)
- Cbl: (TS23, RNA in situ)
- Srebf2: (TS23, RNA in situ)
- Id3: (TS23, RNA in situ)
- Zfp169: (TS23, RNA in situ)
- Cldn6: (TS23, RNA in situ)
- Zc3h3: (TS23, RNA in situ)
- Fabp3: (TS23, RNA in situ); (TS28, RNA in situ)
- Schip1: (TS23, RNA in situ)
- 4833412E19Rik: (TS23, RNA in situ)
- Uty: (TS23, RNA in situ)
- Rnf7: (TS23, RNA in situ)
- Sp1: (TS23, RNA in situ)
- Sim1: (TS23, RNA in situ); (TS26, RNA in situ)
- Klf9 (Kruppel-like transcription factor 9): (TS23, RNA in situ)
- Ing2: (TS23, RNA in situ)
- Mrps17: (TS23, RNA in situ)
- Entpd5: (TS23, RNA in situ)
- Zfp46: (TS23, RNA in situ)
- Ubr7: (TS23, RNA in situ)
- Trim3: (TS23, RNA in situ)
- Limk1: (TS23, RNA in situ)
- Cops5: (TS23, RNA in situ)
- Gli3: (TS23, RNA in situ)
- Sdcbp: (TS23, RNA in situ)
- Tead1: (TS23, RNA in situ)
- Brca1: (TS23, RNA in situ)
- Bach1: (TS23, RNA in situ)
- Lama1: (TS26, RNA in situ)
- Rnf128: (TS23, RNA in situ)
- Gas2: (TS23, RNA in situ)
- Rnf32 (ring finger protein 32): (TS23, RNA in situ)
- Ccl27a: (TS23, RNA in situ)
- Zfp628: (TS23, RNA in situ)
- Vps72 (vacuolar protein sorting 72): (TS23, RNA in situ)
- Snrpa1: (TS28, RNA in situ); (TS26, RNA in situ)
- Mier3: (TS23, RNA in situ)
- Mterf3: (TS23, RNA in situ)
- Gtf2h3 (general transcription factor IIH, polypeptide 3): (TS23, RNA in situ)
- Snapc4: (TS23, RNA in situ)
- Rnf20: (TS23, RNA in situ)
- Hoxa3: (TS23, RNA in situ)
- Hivep3: (TS23, RNA in situ)
- Cop1: (TS23, RNA in situ)
- Baz2b: (TS23, RNA in situ)
- Bmi1: (TS23, RNA in situ)
- Qrich1: (TS23, RNA in situ)
- Elf2: (TS23, RNA in situ)
- Sp2: (TS23, RNA in situ)
- Zfp36l1: (TS23, RNA in situ)
- Zfp119a: (TS23, RNA in situ)
- Zfp3: (TS23, RNA in situ)
- Rfx3: (TS23, RNA in situ)
- Zbtb21 (zinc finger and BTB domain containing 21): (TS23, RNA in situ)
- Psmd14: (TS23, RNA in situ)
- Polr1h: (TS23, RNA in situ)
- Phc1 (polyhomeotic 1): (TS23, RNA in situ)
- Zbtb43: (TS23, RNA in situ)
- Ctcf (CCCTC-binding factor): (TS23, RNA in situ)
- Asf1b: (TS23, RNA in situ)
- Zfhx2: (TS23, RNA in situ)
- Kdelr1: (TS23, RNA in situ)
- Hdc: (TS23, RNA in situ)
- Esrrg: (TS23, RNA in situ)
- Hes1: (TS23, RNA in situ)
- Zfp91: (TS23, RNA in situ)
- Wnt16: (TS23, RNA in situ)
- Onecut1: (TS23, RNA in situ)
- Neurod4: (TS23, RNA in situ)
- Sqstm1: (TS23, RNA in situ)
- Zfp322a: (TS23, RNA in situ)
- Prdm5: (TS23, RNA in situ)
- Pbx3: (TS23, RNA in situ)
- Zfx (zinc finger protein X-linked): (TS23, RNA in situ)
- Runx3: (TS23, RNA in situ)
- Tacc2: (TS23, RNA in situ)
- Pja1: (TS23, RNA in situ)
- P3h2: (TS26, RNA in situ)
- Serpina10: (TS23, RNA in situ)
- Ttf1: (TS23, RNA in situ)
- Zfp358: (TS23, RNA in situ)
- Znrf1: (TS23, RNA in situ)
- Rnf40: (TS23, RNA in situ)
- Ca4: (TS28, RNA in situ)
- Jund: (TS23, RNA in situ)
- Zfp62: (TS23, RNA in situ)
- Smad2: (TS23, RNA in situ)
- Foxj3 (forkhead box J3): (TS23, RNA in situ)
- Atxn1 (ataxin 1): (TS23, RNA in situ)
- Tbx21: (TS23, RNA in situ)
- H2-DMa: (TS23, RNA in situ)
- Polr1e: (TS23, RNA in situ)
- Gna11: (TS23, RNA in situ)
- Tcea2: (TS23, RNA in situ)
- Dmrta1: (TS23, RNA in situ)
- Wdfy2: (TS23, RNA in situ)
- Nfx1: (TS23, RNA in situ)
- Zfp639: (TS23, RNA in situ)
- Arid3a: (TS23, RNA in situ)
- Pole3: (TS23, RNA in situ)
- Rlim: (TS23, RNA in situ)
- Egr3: (TS23, RNA in situ)
- Ikbkg: (TS23, RNA in situ)
- Mtf2: (TS23, RNA in situ)
- Slc12a3: (TS23, RNA in situ) PMID:17452023; (TS27, RNA in situ) PMID:17452023
- Mlxip: (TS23, RNA in situ)
- Pax8: (TS23, RNA in situ)
- Six4: (TS23, RNA in situ)
- Slc5a3: (TS26, RNA in situ)
- Magi2: (TS23, RNA in situ)
- Zmym3: (TS23, RNA in situ)
- Ing5: (TS23, RNA in situ)
- Klhl42: (TS23, RNA in situ)
- Meis3: (TS23, RNA in situ)
- Foxa3: (TS23, RNA in situ)
- Hey1: (TS23, RNA in situ)
- Nr2c2: (TS23, RNA in situ)
- Mdm2 (MDM2 proto-oncogene): (TS23, RNA in situ)
- Kat2a: (TS23, RNA in situ)
- Nsd1: (TS23, RNA in situ)
- Pias4: (TS23, RNA in situ)
- Zfp1: (TS23, RNA in situ)
- Hoxd3: (TS23, RNA in situ)
- Map2k7: (TS23, RNA in situ)
- Arnt: (TS23, RNA in situ)
- Zfp318: (TS23, RNA in situ)
- Rfng: (TS23, RNA in situ)
- Rsf1: (TS23, RNA in situ)
- Tead2: (TS23, RNA in situ)
- Nab1: (TS23, RNA in situ)
- Foxk2: (TS23, RNA in situ)
- Taf5l: (TS23, RNA in situ)
- Gtf2ird1: (TS23, RNA in situ)
- Timm13: (TS23, RNA in situ)
- Cers5 (ceramide synthase 5): (TS23, RNA in situ)
- Sp6 (trans-acting transcription factor 6): (TS23, RNA in situ)
- Creb3l3: (TS23, RNA in situ)
- Zfp142: (TS23, RNA in situ)
- Zfp532: (TS23, RNA in situ)
- Rpsa: (TS23, RNA in situ)
- Atf4: (TS23, RNA in situ)
- Ints12: (TS23, RNA in situ)
- Hoxb5os: (TS23, RNA in situ)
- Lmo2: (TS23, RNA in situ)
- Zfp106: (TS23, RNA in situ)
- Hoxa10 (homeobox A10): (TS23, RNA in situ)
- Sin3b (transcriptional regulator, SIN3B (yeast)): (TS23, RNA in situ)
- Sp3: (TS23, RNA in situ)
- Hmgb2: (TS23, RNA in situ)
- Phip: (TS23, RNA in situ)
- Trip12: (TS23, RNA in situ)
- Prrx2: (TS23, RNA in situ)
- Hes7: (TS23, RNA in situ)
- Clcnkb (chloride channel, voltage-sensitive Kb): (TS26, RNA in situ)
- Stard4 (StAR related lipid transfer domain containing 4): (TS23, RNA in situ)
- Tsc22d3: (TS23, RNA in situ)
- Bcl6b: (TS23, RNA in situ)
- Cryl1: (TS23, RNA in situ); (TS25, RNA in situ)
- Tsc22d1: (TS23, RNA in situ)
- Nfkb2: (TS23, RNA in situ)
- Cacna2d2: (TS23, RNA in situ)
- Tfeb: (TS23, RNA in situ)
- Slc67a1: (TS26, RNA in situ)
- Csrp2: (TS23, RNA in situ)
- Zbtb40: (TS23, RNA in situ)
- Zbtb17: (TS23, RNA in situ)
- Dad1: (TS23, RNA in situ)
- Kat7: (TS23, RNA in situ)
- Morc4: (TS23, RNA in situ)
- Rnf6: (TS23, RNA in situ)
- Atp6v0e2: (TS23, RNA in situ)
- Chrnb4: (TS23, RNA in situ)
- Mafb: (TS23, RNA in situ)
- Rnf14: (TS23, RNA in situ)
- Hoxa5: (TS23, RNA in situ)
- Zfp626: (TS23, RNA in situ)
- Mad2l1: (TS23, RNA in situ)
- Gmeb1: (TS23, RNA in situ)
- Cebpb (CCAAT/enhancer binding protein beta): (TS23, RNA in situ)
- Asf1a: (TS23, RNA in situ)
- Pbrm1: (TS23, RNA in situ)
- Zfp446 (zinc finger protein 446): (TS23, RNA in situ)
- Pxn: (TS23, RNA in situ)
- Hoxd8: (TS23, RNA in situ)
- Rcor3: (TS23, RNA in situ)
- Sin3a: (TS23, RNA in situ)
- Pgr: (TS23, RNA in situ)
- Ring1: (TS23, RNA in situ)
- Pknox1: (TS23, RNA in situ)
- Zfp277: (TS23, RNA in situ)
- Ugt1a6b: (TS26, RNA in situ)
- Zfp90: (TS23, RNA in situ)
- Tbx6: (TS23, RNA in situ)
- Zfp212: (TS23, RNA in situ)
- Supt5: (TS23, RNA in situ)
- Zbtb11: (TS23, RNA in situ)
- Ptpro: (TS23, RNA in situ)
- Zbtb44: (TS23, RNA in situ)
- Meox1: (TS23, RNA in situ)
- Prss8: (TS28, RNA in situ)
- Zfp526: (TS23, RNA in situ)
- Egr1: (TS23, RNA in situ)
- Lrpap1: (TS23, RNA in situ)
- Zfpl1: (TS23, RNA in situ)
- Fbp1: (TS23, RNA in situ)
- Zfp329: (TS23, RNA in situ)
- Pou3f3: (TS23, RNA in situ)
- Map3k12: (TS23, RNA in situ)
- Sart1: (TS23, RNA in situ)
- Gnao1: (TS23, RNA in situ)
- Polr3k (polymerase (RNA) III (DNA directed) polypeptide K): (TS23, RNA in situ)
- Ticam1: (TS23, RNA in situ)
- Cic: (TS23, RNA in situ)
- Acaa1b: (TS23, RNA in situ)
- Uhrf2: (TS23, RNA in situ)
- Rabl3: (TS23, RNA in situ)
- Ash2l: (TS23, RNA in situ)
- Trim16: (TS23, RNA in situ)
- Bmal2: (TS23, RNA in situ)
- Klhl26: (TS23, RNA in situ)
- Zhx1: (TS23, RNA in situ)
- Eps8 (EGFR pathway substrate 8): (TS26, RNA in situ)
- E2f3: (TS23, RNA in situ)
- Zfp382 (zinc finger protein 382): (TS23, RNA in situ)
- Zscan20: (TS23, RNA in situ)
- Cebpg: (TS23, RNA in situ)
- Ctdsp1: (TS23, RNA in situ)
- Neurod6: (TS23, RNA in situ)
- Paqr5: (TS23, RNA in situ)
- Umod: (TS23, RNA in situ)
- Hoxa9 (homeobox A9): (TS23, RNA in situ)
- Cnot7: (TS23, RNA in situ)
- Preb: (TS23, RNA in situ)
- Zfp146 (zinc finger protein 146): (TS23, RNA in situ)
- Grik5: (TS23, RNA in situ)
- Hdac2: (TS23, RNA in situ)
- Adnp2: (TS23, RNA in situ)
- Irf5: (TS23, RNA in situ)
- Srebf1: (TS23, RNA in situ)
- Zfp334: (TS23, RNA in situ)
- Jag1: (TS23, RNA in situ)
- Anapc11: (TS23, RNA in situ)
- Tbx10: (TS23, RNA in situ)
- Phf10: (TS23, RNA in situ)
- Tcf7l2: (TS23, RNA in situ)
- Rabgef1: (TS23, RNA in situ)
- Pcgf2: (TS23, RNA in situ)
- Thap7: (TS23, RNA in situ)
- Kdm4a: (TS23, RNA in situ)

Structure: late tubule
Identifier: EMAPA:28527
Parent terms: part of renal cortex
Child terms with annotated genes: cortical renal tubule (630); capillary loop renal corpuscle (172); maturing renal corpuscle (341)
